Relations of Homo sapiens GPR152 in MSigDB transcription factor motif sets, through Pathway Commons

GPR152 has its expression controlled by ZEB1.